craniofacial suture morphogenesis (GO:0097094)
Mus musculus, miEAA, GO Annotations indirect mature

microRNAs (32):
mmu-miR-429-3p, mmu-miR-15b-5p, mmu-miR-200c-3p, mmu-miR-15a-5p, mmu-miR-3059-5p, mmu-miR-743b-3p, mmu-miR-369-3p, mmu-miR-5119, mmu-miR-195a-5p, mmu-miR-503-5p, mmu-miR-26a-5p, mmu-miR-497a-5p, mmu-miR-466o-3p, mmu-miR-340-5p, mmu-miR-322-5p, mmu-miR-329-3p, mmu-miR-466m-3p, mmu-miR-425-5p, mmu-miR-743a-3p, mmu-miR-9-5p, mmu-miR-362-3p, mmu-miR-712-5p, mmu-miR-466f-3p, mmu-miR-484, mmu-miR-16-5p,
mmu-miR-149-5p, mmu-miR-24-3p, mmu-miR-692, mmu-miR-1907, mmu-miR-200b-3p, mmu-miR-466i-3p, mmu-miR-1933-3p
